GO term: intrinsic apoptotic signaling pathway in response to endoplasmic reticulum stress
Species: Rattus norvegicus
Database: Gene Ontology annotations
Description: The series of molecular signals in which an intracellular signal is conveyed to trigger the apoptotic death of a cell. The pathway is induced in response to a stimulus indicating endoplasmic reticulum (ER) stress, and ends when the execution phase of apoptosis is triggered. ER stress usually results from the accumulation of unfolded or misfolded proteins in the ER lumen.
Identifier: GO:0070059
Synonyms: apoptosis in response to ER stress; apoptosis triggered by ER stress; endoplasmic reticulum stress-induced apoptosis; ER stress-induced apoptosis; intrinsic apoptotic signaling pathway induced by endoplasmic reticulum stress
Parent terms: is a response to endoplasmic reticulum stress; is a intrinsic apoptotic signaling pathway
Aspect: biological process
Evidence codes: IBA biological aspect of ancestor; IEA electronic annotation; ISO sequence orthology; ISS sequence or structural similarity; NAS non-traceable author statement

Genes annotated directly (16):
- Casp12 (caspase 12): acts upstream of or within, ISO | involved in, NAS PMID:10638761; ISO
- Rnf186 (ring finger protein 186): involved in, IBA; IEA; ISO
- Ern2 (endoplasmic reticulum to nucleus signaling 2): acts upstream of or within, ISO | involved in, IBA; IEA; ISO
- Atf4 (activating transcription factor 4): involved in, ISS; IEA; ISO
- Ddit3 (DNA-damage inducible transcript 3): acts upstream of or within, ISO | involved in, ISS; IBA; ISO
- AABR07005775.1: involved in, IEA
- Ero1a (endoplasmic reticulum oxidoreductase 1 alpha): involved in, ISS; IEA; ISO
- Tmem117 (transmembrane protein 117): involved in, IBA; IEA; ISO
- Bak1 (BCL2-antagonist/killer 1): acts upstream of or within, ISO | involved in, IEA
- Bbc3 (Bcl-2 binding component 3): involved in, ISS; IBA; ISO
- Trib3 (tribbles pseudokinase 3): involved in, ISS; IEA; ISO
- Map3k5 (mitogen-activated protein kinase kinase kinase 5): involved in, IBA; ISO
- Aifm1 (apoptosis inducing factor, mitochondria associated 1): involved in, ISS; ISO
- Ern1 (endoplasmic reticulum to nucleus signaling 1): acts upstream of or within, ISO | involved in, IBA; IEA; ISO
- Itpr1 (inositol 1,4,5-trisphosphate receptor, type 1): involved in, ISS; ISO
- Bag6 (BAG cochaperone 6): involved in, ISS; ISO

Genes annotated directly: involved in, ISO (11):
- Selenok (selenoprotein K)
- Pmaip1 (phorbol-12-myristate-13-acetate-induced protein 1)
- Gsk3b (glycogen synthase kinase 3 beta)
- Atp2a1 (ATPase sarcoplasmic/endoplasmic reticulum Ca2+ transporting 1)
- Brsk2 (BR serine/threonine kinase 2)
- Atp2a3 (ATPase sarcoplasmic/endoplasmic reticulum Ca2+ transporting 3)
- Dnajc10 (DnaJ heat shock protein family (Hsp40) member C10)
- Xbp1 (X-box binding protein 1)
- Casp4 (caspase 4)
- Dab2ip (DAB2 interacting protein)
- Tp53 (tumor protein p53)

Genes annotated directly: involved in, IEA; ISO (4):
- Apaf1 (apoptotic peptidase activating factor 1)
- Chac1 (ChaC glutathione-specific gamma-glutamylcyclotransferase 1)
- Qrich1 (glutamine-rich 1)
- Cebpb (CCAAT/enhancer binding protein beta)

Genes annotated directly: acts upstream of or within, ISO (6):
- Bcl2 (BCL2, apoptosis regulator)
- Ins2 (insulin 2)
- Pml (PML nuclear body scaffold)
- Eif2ak3 (eukaryotic translation initiation factor 2 alpha kinase 3)
- Bax (BCL2 associated X, apoptosis regulator)
- Tmbim6 (transmembrane BAX inhibitor motif containing 6)
